Gene list: Naive CD8+ T cell:Peripheral Blood
Species: Homo sapiens
Database: Enrichr library CellMarker Augmented 2021
Set type: marker genes of a cell type
Resource: http://biocc.hrbmu.edu.cn/CellMarker/

Genes (92):
ABLIM1, ACTN1, AIF1, APBA2, APEX1, ARHGAP45, ARHGEF18, ATM, BACH2, BEX4, C1orf162, CA6, CAMK4, CCR7, CD248, CD55, CEP68, COQ8A, DGKA, EEF2, EEIG1, EIF3E, EIF3L, EPHX2, EXOSC8,
FAM117B, FKBP5, FOXP1, GCSAM, GIMAP2, GPR155, GPR183, IGF1R, ITFG2, LDHB, LDLRAP1, LEF1, LMO7, LRRC75A, LRRN3, MAL, MAML2, MLXIP, MYC, NDFIP1, NELL2, NOG, NOSIP, NPAT, NPM1,
NT5E, OXNAD1, PASK, PDE3B, PDK1, PIK3IP1, PLEKHB1, PSIP1, R3HDM4, RACK1, RASGRP2, RCAN3, RIC3, RPS8, SCML4, SELL, SERINC5, SGSM3, SH3YL1, SMAP2, SNED1, SNURF, SPINT2, SPTBN1, STMN3,
TCF7, THAP7, THEM4, TMEM123, TMEM204, TMEM63A, TNFSF8, TOMM7, TPCN1, TRABD2A, TRAP1, TRMT1, TXK, UBQLN2, VIPR1, WDR43, ZNF101
